Organism: Homo sapiens
Source: DrugCentral

Targets (11):
- CHRM2 (cholinergic receptor muscarinic 2): allosteric modulator; pKd 6.9; gpcr
- CHRNA1 (cholinergic receptor nicotinic alpha 1 subunit): ion channel
- CHRM3 (cholinergic receptor muscarinic 3): allosteric modulator; pKd 5.8; gpcr
- CHRNB1 (cholinergic receptor nicotinic beta 1 subunit): ion channel
- CHRNA4 (cholinergic receptor nicotinic alpha 4 subunit): pIC50 4.347; ion channel
- CHRM4 (cholinergic receptor muscarinic 4): pKi 5.6; gpcr
- CHRNB4 (cholinergic receptor nicotinic beta 4 subunit): pIC50 4.347; ion channel
- CHRND (cholinergic receptor nicotinic delta subunit): ion channel
- CHRNA2 (cholinergic receptor nicotinic alpha 2 subunit): pKi 4.721; ion channel
- CHRNA7 (cholinergic receptor nicotinic alpha 7 subunit): pKi 5.959; ion channel
- CHRM1 (cholinergic receptor muscarinic 1): allosteric modulator; pKd 5; gpcr

Compound: alcuronium
